Disease: achondroplasia
Species: Caenorhabditis elegans
Database: Alliance of Genome Resources disease annotations
Description: An osteochondrodysplasia that is characterized by short stature caused by rhizomelic shortening of the limbs, characteristic facies with frontal bossing and midface hypoplasia, exaggerated lumbar lordosis, limitation of elbow extension, genu varum, and trident hand and that has material basis in heterozygous mutation in the fibroblast growth factor receptor-3 gene (FGFR3) on chromosome 4p16.3. Achondroplasia results in dwarfism due to the abnormal ossification of cartilage in the long bone.
Identifier: DOID:4480
Synonyms: ACH; achondroplasias; achondroplastic physique; chondrodystrophia; osteosclerosis congenita; skeleton-skin-brain syndrome
Parent terms: is a osteochondrodysplasia; is a Dwarfism
Child terms with annotated genes: achondrogenesis type IA (1); achondrogenesis type IB (4); SADDAN (1); thanatophoric dysplasia (2)
Evidence codes: IEA electronic annotation

Associated genes (2):
- gcy-28 (Receptor-type guanylate cyclase gcy-28): implicated via orthology, IEA based on Npr2 (Mmu)
- egl-15 (Myoblast growth factor receptor egl-15;receptor protein-tyrosine kinase): implicated via orthology, IEA based on FGFR3 (Hsa); IEA based on FGFR3 (Hsa), Fgfr3 (Mmu)

Further genes annotated to more specific terms (6):
- sql-1 (GRIP domain-containing protein)
- sulp-2 (STAS domain-containing protein)
- sulp-3 (Sulfate permease family protein 3)
- sulp-4 (STAS domain-containing protein)
- sulp-5 (STAS domain-containing protein)
- unc-52 (Basement membrane proteoglycan;Basement membrane-specific heparan sulfate proteoglycan core protein;Ig-like domain-containing protein)
